# CENP-A recruiting complex

Organism: Xenopus tropicalis
Source: Gene Ontology annotations
Aspect: cellular component
Evidence codes: IEA electronic annotation

A protein complex that includes Mis16(Yippee family) and/or Mis18 (WD repeat) subunits that is involved in the deposition of centromere specific (CENP-A containing) nucleosomes at the centromere.

Genes annotated directly (1):
- mis18bp1 (MIS18 binding protein 1): part of, IEA

Identifier: GO:0098654
Parent terms: is a nuclear protein-containing complex
